Organism: Homo sapiens
Source: ChEA3 tissue library, heart
Content: genes co-expressed with the factor in samples of this tissue

Co-expressed genes (300):
SBNO2, AUP1, PISD, RELA, ARHGEF1, IRF7, NADK, TNIP2, SLC39A1, R3HDM4, ELL, FAM219A, B4GALT3, STARD3, SIN3B, DHX37, GAK, BCL3, PRKD2, FAM50A, TRMT61A, NAT9, PTPN23, RHBDF2, BOP1,
PPAN, CDC37, CLASRP, EGLN2, CENPT, CDR2L, SLC75A1, PSMD3, PLAUR, GMPPA, FBXL6, REXO1, PNPLA6, FKBP8, TBC1D22B, RHOG, PLEKHO2, PIM3, RALGDS, B3GAT3, GNB2, PES1, STX4, HS1BP3, TMEM150A,
COASY, TFE3, SHFL, UBALD1, SIRT6, TBC1D10B, FRMD8, GRINA, SPATA2L, RNF122, CTU2, RASSF1, GUK1, XAB2, TPRA1, FOSL1, SIRT7, GPX1, ZFPL1, HDAC7, ZFAND2B, INF2, PITPNM1, SYVN1, PQBP1,
AP5Z1, RHOC, CCM2, NOC2L, NCLN, NELFB, LRRC8A, CARD19, CAMKK2, KLF16, ZNF598, GIT1, MIER2, STX5, PHF1, INTS11, EIF3I, USP36, KMT2B, AGTRAP, DUS3L, HECTD3, MAP2K2, FAM234A, PEX5,
ISG15, RHBDF1, ATP6V0B, RAB3IL1, TSPAN17, BAP1, SNX8, KPTN, SPHK1, TBC1D10A, DDRGK1, PFDN2, SERTAD1, RRS1, HDAC10, DGKQ, WRAP73, RNF167, TRABD, NFKBIL1, CDK9, BCAR1, GRB2, CAPZB, SSU72,
PXN, MAP2K3, VASP, NOL6, SMPD2, RASA3, STK11IP, TMEM255B, SCAF1, BCAP31, GRIPAP1, CLCN7, MED26, NOP16, ATP13A1, MED15, APBA3, DPH2, SLC66A1, PPARD, PRR14, PIP5K1C, ATAD3A, ATF4, GDI1,
BYSL, SART1, SMYD5, MAP3K10, PTDSS2, CCDC22, LMF2, BRMS1, ARHGDIA, MAP1S, SCO2, ATG2A, ZC3H12A, PPRC1, PPP1R37, TMEM219, IFRD2, BAK1, GFPT2, RABGGTA, MEPCE, IGSF8, TPD52L2, SDF4, GPR137,
ARL8A, RBCK1, ICAM1, TMEM222, TBL3, TATDN2, TSSC4, INPP5E, MOGS, TMEM63B, MPG, RABAC1, WDR46, POLG, TRIM21, SELENOO, DHX34, ASCC2, CLIC1, CDIPT, SZRD1, DRAP1, PSMC4, MGRN1, ARMC6,
NMRAL1, GPX4, GFUS, PPP6R2, CHMP1A, SUPT5H, PEF1, USP20, ZNF263, NUMBL, CD320, MYO9B, GALK1, KLF10, POR, DUS1L, STAT6, NDRG1, CCDC124, BHLHE40, PEX16, MGAT4B, KCTD5, EMD, ZSWIM4,
KLHDC4, RMDN3, DAZAP1, AKAP17A, SLC25A22, AKT1S1, ARFIP2, TRMT2A, NOP2, FAM193B, ADRM1, TRIM26, EIF5A, FARSA, PEPD, EIF3G, MYC, CEP170B, GPAT4, LZTR1, NDOR1, YWHAH, PFDN6, VAT1, RPS6KA4,
SMIM3, LAMTOR1, UBAP1, CCDC9, RAB20, MTCH1, CSNK1D, EFHD2, APH1A, ROM1, APOL2, RHBDD3, RFX1, GSK3A, OTUD5, VARS1, TRPC4AP, EML3, ACD, MIIP, MED25, CORO7, ADCK2, LMBR1L, AGAP3,
NDEL1, DHPS, WDR45B, SSH3, ATG4B, SCAMP2, IPPK, XBP1, TOLLIP, LHPP, SLC12A9, NFKBIE, JOSD1, SGSM3, DRG2, REXO4, PSMD13, CCL2, RTEL1, SHARPIN, PNKP, NPDC1, TBC1D17, TEAD4, DDX49

Transcription factor: NFKB2 (nuclear factor kappa B subunit 2)
